# PD189116

Organism: Homo sapiens
Source: Probes & Drugs

Targets (5):
- KCNQ1 (potassium voltage-gated channel subfamily Q member 1): biochemical pActivity 5.58
- KCNQ2 (potassium voltage-gated channel subfamily Q member 2): biochemical pActivity 7.43
- KCNQ3 (potassium voltage-gated channel subfamily Q member 3): biochemical pActivity 7.43
- SCN5A (sodium voltage-gated channel alpha subunit 5): biochemical pActivity 5.07
- TRPA1 (transient receptor potential cation channel subfamily A member 1): biochemical pActivity 5.93
